PD005621
Homo sapiens, Probes & Drugs

Targets (4):
- CYP2A6 (cytochrome P450 family 2 subfamily A member 6): biochemical pActivity 6.1; cellular pActivity 6.55
- CYP2C19 (cytochrome P450 family 2 subfamily C member 19): biochemical pActivity 4.66
- CYP2C9 (cytochrome P450 family 2 subfamily C member 9): biochemical pActivity 4.27
- CYP2D6 (cytochrome P450 family 2 subfamily D member 6 (gene/pseudogene)): biochemical pActivity 4.19
